RIH
Caenorhabditis elegans, WormBase anatomy annotations

Neuron class of one ring interneuron.

Identifier: WBbt:0003928
Parent terms: is a interneuron; is a head neuron; is a serotonergic neuron; is a nerve ring neuron; is a embryonic cell; part of ventral ganglion (ant)

Genes expressed here (30):
- acc-2 (Acetylcholine-gated chloride channel subunit acc-2): WBPaper00049020 | enriched, WBPaper00065841
- ace-2 (Carboxylic ester hydrolase): WBPaper00049020
- ace-3 (Carboxylic ester hydrolase): WBPaper00049020 | enriched, WBPaper00061651; WBPaper00065841
- ace-4 (Carboxylic ester hydrolase): WBPaper00049020
- bas-1 (Aromatic-L-amino-acid decarboxylase): WBPaper00024422
- C34F6.10 (Fibronectin type-III domain-containing protein): WBPaper00036040 | uncertain, WBPaper00036040
- cat-1 (Major facilitator superfamily (MFS) profile domain-containing protein): WBPaper00003348 | enriched, WBPaper00065841
- cho-1 (High-affinity choline transporter 1): WBPaper00049020; WBPaper00060815 | enriched, WBPaper00061651; WBPaper00065841
- dop-6 (G-protein coupled receptors family 1 profile domain-containing protein): WBPaper00050525; WBPaper00060815
- gfi-1 (ET module): WBPaper00033065
- glc-3 (Ig-like domain-containing protein): WBPaper00060815 | enriched, WBPaper00061340; WBPaper00065841
- gpa-13 (Guanine nucleotide-binding protein alpha-13 subunit): WBPaper00060815
- hst-3.1 (Sulfotransferase domain-containing protein): WBPaper00041895
- irx-1 (Putative iroquois-class homeodomain protein irx-1): WBPaper00060123 | enriched, WBPaper00065841
- mbr-1 (Mblk-1-related factor 1): uncertain, WBPaper00026753
- mod-5 (Transporter): WBPaper00038521 | enriched, WBPaper00065841
- nep-1 (Neprilysin-1): WBPaper00026731
- nhr-67 (Nuclear hormone receptor family member nhr-67): WBPaper00035106 | enriched, WBPaper00061340
- nsy-7 (Transcription factor nsy-7): WBPaper00060123 | enriched, WBPaper00065841
- rig-4 (Protein sidekick homolog): enriched, WBPaper00061340 | uncertain, WBPaper00033047
- slt-1 (Slit homolog 1 protein): WBPaper00004900 | enriched, WBPaper00061340; WBPaper00065841
- sox-2 (HMG box domain-containing protein;Transcription factor sox-2): WBPaper00047042 | enriched, WBPaper00065841
- srm-5 (Serpentine Receptor, class M): WBPaper00053510
- srn-1 (G protein-coupled receptor): WBPaper00053510
- tph-1 (Biopterin-dependent aromatic amino acid hydroxylase family profile domain-containing protein): WBPaper00003903; WBPaper00060815
- unc-17 (Vesicular acetylcholine transporter unc-17): WBPaper00049020; WBPaper00060815 | enriched, WBPaper00061340; WBPaper00065841
- unc-30 (Homeobox domain-containing protein;Homeobox protein unc-30): WBPaper00002082; WBPaper00049020
- unc-5 (Netrin receptor unc-5): WBPaper00003924
- unc-86 (Transcription factor unc-86): WBPaper00001357; WBPaper00049020; WBPaper00060123; 1 more | enriched, WBPaper00061340; WBPaper00061651; WBPaper00065841
- zag-1 (Zinc finger E-box-binding homeobox protein zag-1): WBPaper00060123 | enriched, WBPaper00061340

Genes expressed here: WBPaper00060123 (14):
ceh-100, ceh-18, ceh-21, ceh-30, ceh-38, ceh-39, ceh-41, ceh-44, ceh-48, ceh-58, ceh-74, ceh-82, ceh-88, ceh-89

Genes expressed here: enriched, WBPaper00061340 (263):
aat-2, abu-4, acy-1, agr-1, anr-35, arrd-4, avr-14, C05D9.7, C07A9.13, C09B8.4, C13C4.6, C14F11.7, C16C10.13, C16D9.6, C18D1.2, C24H10.2, C26E1.1, C27B7.9, C30A5.4, C30G12.2, C31H1.1, C34F6.9, C35C5.10, C35D6.4, C35E7.4,
C42D4.18, C46H11.10, C48B4.3, C50B8.4, C50E3.5, C55C2.3, C56G2.4, cal-8, calf-1, cank-26, ccdc-149, cdka-1, cee-1, ceh-24, ceh-9, cest-19, che-7, clec-26, clec-262, col-68, cpd-2, cpr-8, cutl-19, cyn-17, cyp-14A1,
cyp-14A2, D2005.6, daf-8, del-7, dgk-1, dgk-3, dop-2, dos-1, dos-2, dsb-3, dyn-1, ehbp-1, eva-1, F01G4.4, F07F6.2, F08F3.1, F09D12.2, F09G8.5, F10E7.9, F11A10.5, F12E12.1, F13E9.11, F13H10.9, F15G9.1, F16F9.1,
F17E5.2, F29D10.1, F30F8.5, F32A7.8, F33A8.7, F35F10.5, F38B6.6, F38B6.7, F38G1.3, F40A3.4, F44A6.4, F44E2.10, F46C5.2, F47B10.8, F47B8.4, F48E8.4, F52B10.3, F54D10.9, F54E4.3, F56F10.2, F57G9.3, F58E2.5, F59C12.3, faah-3, far-1,
fbxa-137, fbxa-75, fbxb-106, fbxb-90, fbxb-96, fmi-1, frm-4, frpr-4, frpr-9, gcy-34, glb-10, glb-24, glb-32, glb-6, glr-8, gly-12, gly-20, gtnt-45, H39E23.2, hda-11, his-2, his-41, his-59, hot-2, hum-5,
ins-1, jkk-1, jmjd-2, K03H6.5, K05C4.9, K07H8.12, K08C9.5, kal-1, lgc-57, lim-4, lin-10, lin-2, lin-24, lin-31, lron-15, lst-5, lst-6, M03A1.3, M05B5.3, M176.5, mab-20, mask-1, mec-15, mec-2, mei-2,
mnr-1, mob-3, mps-2, mrp-2, mrps-14, ncs-2, nfi-1, nhr-236, nlp-35, nlp-50, nlp-56, npp-13, npr-17, nssp-30, nssp-41, nssp-56, nxf-1, orc-2, oxy-5, pamn-1, parg-1, pdfr-1, pes-23, pgp-4, picc-1,
pigk-1, plx-1, plx-2, pmk-2, poml-1, pqbp-1.2, R02D5.9, R04D3.4, R04E5.7, R07B1.11, R07G3.7, rad-54.L, rep-1, reps-1, ric-19, ric-3, rpm-1, sad-1, sedl-1, skpo-2, sng-1, sol-2, sox-3, sqv-7, srd-51,
srh-246, srh-287, srt-11, stg-1, sto-2, sur-5, T05B9.2, T05E12.6, T08B2.11, T10B5.4, T13C2.7, T21E8.7, T23B5.3, T23F2.3, T24H7.8, T28D9.1, tbc-20, tbc-7, tmem-218, tra-4, ttbk-7, ttyh-1, twk-35, txt-1, ubc-17,
ubc-22, unc-104, unc-13, unc-130, unc-24, unc-3, unc-42, unc-47, unc-6, unc-75, unc-80, W02C12.2, W03D8.9, W04C9.6, W05H7.1, W07G4.2, wdr-48, Y105C5A.1268, Y105E8A.28, Y106G6H.9, Y17G7B.22, Y37F4.6, Y46G5A.15, Y53F4B.20, Y54G2A.26,
Y56A3A.28, Y57G11C.22, Y58A7A.5, Y67A10A.7, Y6B3B.7, Y73B3A.4, Y73F8A.5, ZC328.3, ZC404.16, ZK131.11, ZK287.1, ZK867.2, ZK899.1

Genes expressed here: enriched, WBPaper00061340; WBPaper00065841 (13):
- aexr-3 (G-protein coupled receptors family 1 profile domain-containing protein)
- C37C3.11 (DUF2975 domain-containing protein)
- C54D10.5 (G-protein coupled receptors family 1 profile domain-containing protein)
- cah-1 (Alpha-carbonic anhydrase domain-containing protein;Putative carbonic anhydrase-like protein 1)
- cpg-4 (Chondroitin proteoglycan 4)
- iglr-3 (Ig-like domain-containing protein)
- K09H11.6 (MARVEL domain-containing protein)
- kqt-3 (Potassium voltage-gated channel subfamily KQT member 1)
- M01H9.4 (Mediator of RNA polymerase II transcription subunit 7)
- npr-26 (G-protein coupled receptors family 1 profile domain-containing protein)
- ser-6 (G-protein coupled receptors family 1 profile domain-containing protein)
- T08A9.13 (uncharacterized protein)
- Y50D4B.1 (PB1 domain-containing protein;uncharacterized protein)

Genes expressed here: enriched, WBPaper00061340; WBPaper00061651; WBPaper00065841 (8):
cah-2, egl-21, F18A11.5, lag-1, ncam-1, nlp-68, rig-3, ssr-2

Genes expressed here: enriched, WBPaper00061340; WBPaper00061651 (8):
glb-13, ZC443.4, sbt-1, jnk-1, pkc-2, gpc-2, nrsn-1, unc-14

Genes expressed here: enriched, WBPaper00061651 (90):
rpl-38, ags-3, rabi-1, dpsm-1, F21F3.7, rps-5, M01H9.3, Y53F4B.45, ZK380.6, F15B9.8, unc-108, aex-6, rps-21, rpl-26, rpl-39, rpl-14, nlp-41, rpl-29, F32B5.2, saeg-1, cah-4, rps-19, daf-5, glb-18, rps-17,
ZK353.10, rps-29, nssp-13, ZK105.1, rpl-37A, F19C7.8, rps-26, rps-12, rpl-27A, pck-1, rpl-22, rpl-36A, rpl-9, rps-27A, rpl-24, rpl-10a, his-35, rpl-7, cal-4, casy-1, rpl-36, C53C7.5, nlp-13, rps-4, rpl-4,
rps-15A, rpl-18, rps-3A, rpl-21, gpd-2, rps-28, rpl-41.2, apl-1, rpl-37.1, rps-9, rps-13, ensa-1, rps-10, rpl-11.2, rpl-18A, akap-1, rpl-31, F27C1.2, drap-1, cab-1, cah-6, Y41C4A.17, rps-15, rps-25, glb-20,
rpl-32, rack-1, nssp-37, rpl-35, AH9.6, rps-14, taap-1, R13H4.5, W05B5.1, his-71, dct-1, cmd-1, E01G4.3, rpl-35A, cysl-1

Genes expressed here: enriched, WBPaper00061651; WBPaper00065841 (39):
- C01C4.3 (Protein kinase domain-containing protein;Putative serine/threonine-protein kinase C01C4.3)
- C30A5.16 (uncharacterized protein)
- C37A5.11 (Very-long-chain 3-oxoacyl-CoA synthase)
- C50D2.6 (CPG4 domain-containing protein)
- egl-3 (Neuroendocrine convertase 2)
- F21C10.3 (CX domain-containing protein)
- F31B12.4 (uncharacterized protein)
- F34D10.4 (C2H2-type domain-containing protein)
- F39H12.3 (RIIa domain-containing protein)
- F56A11.4 (G-protein coupled receptors family 1 profile domain-containing protein)
- F58B4.2 (Cytochrome b5 heme-binding domain-containing protein)
- fbxa-24 (DUF38 domain-containing protein)
- flp-34 (FMRF-Like Peptide)
- flp-6 (QQDSEVEREMM)
- H01G02.3 (Activin_recp domain-containing protein)
- ins-25 (INSulin related)
- ins-27 (INSulin related)
- ins-29 (INSulin related)
- kvs-2 (BTB domain-containing protein)
- nlp-11 (Neuropeptide-like peptide 11)
- nlp-47 (Neuropeptide-Like Protein)
- nlp-48 (Neuropeptide-Like Protein)
- nlp-5 (Neuropeptide-Like Protein)
- nlp-71 (Neuropeptide-Like Protein)
- npr-25 (G-protein coupled receptors family 1 profile domain-containing protein)
- npr-29 (putative G-protein coupled receptor npr-29)
- nssp-35 (Activin_recp domain-containing protein)
- nssp-67 (Neuropeptide-Like Protein)
- pgal-1 (putative peptidyl-alpha-hydroxyglycine alpha-amidating lyase pgal-1)
- pghm-1 (putative peptidylglycine alpha-hydroxylating monooxygenase 1)
- pkg-2 (Protein kinase domain-containing protein;cGMP-dependent protein kinase)
- rab-37 (RAB family)
- snt-4 (C2 domain-containing protein)
- T25B9.3 (Cystatin domain-containing protein)
- W02B8.1 (uncharacterized protein)
- Y43F8C.11 (G_PROTEIN_RECEP_F1_2 domain-containing protein)
- Y47A7.2 (Venom polypeptide)
- zig-8 (Zwei Ig domain protein zig-8)
- ZK1307.7 (G-protein coupled receptors family 1 profile domain-containing protein)

Genes expressed here: enriched, WBPaper00065841 (128):
aak-1, acc-4, acr-17, acr-19, aex-2, AH9.3, aptf-3, aptf-4, arcp-1, B0207.2, bra-1, C03A3.3, C03A3.9, C04F5.2, C05C10.2, C08G5.6, C15H9.3, C16D9.8, C16D9.9, C25E10.10, C30F8.3, C41G7.13, C46H3.2, C48D1.5, C50B8.5,
cbn-1, cha-1, ckr-2, clec-92, cpn-2, cutl-26, D2085.7, dhcr-7, dmsr-1, dmsr-2, dmsr-3, dmsr-7, dop-5, egl-13, F20D6.8, F27C1.11, F35C11.3, F42A9.9, F43B10.1, F45H10.5, F48G7.13, F48G7.4, F55C12.4, fbxb-66, flp-18,
flp-9, frpr-16, frpr-18, frpr-6, frpr-7, gfrl-1, glb-25, gtnt-48, H09F14.1, H37A05.4, hot-9, idpc-5, igcm-2, inx-2, irk-3, itm-2, K02A2.5, K06H7.1, lact-5, lgc-10, lgc-4, lgc-46, M01H9.10, madd-4, mec-9,
mnm-2, mtm-6, nhr-230, nhr-239, nhr-250, nhr-270, nlp-52, nmur-1, npr-1, npr-16, npr-18, npr-19, npr-35, npr-39, npr-7, nssp-39, nssp-72, pept-3, pfut-1, ptr-5, rgs-1, rimb-1, ser-5, set-11, soap-1,
sra-10, srab-12, sre-4, srsy-2, srv-7, srz-97, sto-3, T05E7.4, T07E3.3, T19B10.5, T19C4.5, T23F11.4, T25B2.2, T26H10.4, trk-1, ufd-3, unc-40, W05E10.2, Y37A1A.4, Y37E11AL.1, Y4C6B.2, Y54G2A.16, Y59H11AM.1, Y9C12A.1, ZC21.6,
ZC404.15, ZC581.9, ZK1290.14
